Organism: Drosophila melanogaster
Source: Alliance of Genome Resources curated wild-type expression

Genes expressed here (4):
- bnl (branchless): (third instar larval stage, in situ reporter) PMID:24408434
- btl (breathless): (second instar larval stage, in situ reporter) PMID:24408434
- Moe (Moesin): (second instar larval stage, in situ reporter) PMID:24408434
- Nach (nach): (second instar larval stage, in situ reporter) PMID:24408434

Structure: tracheal metamere 5
Segmental unit of the tracheal system that is mainly found in abdominal segment 3.
Identifier: FBbt:00005030
Synonyms: Tr5
Parent terms: is a dorsal ectoderm derivative; is a abdominal tracheal metamere
Child terms with annotated genes: embryonic/larval tracheal transverse connective 5 (1)
